Gene list: actin filament bundle organization
Species: Homo sapiens
Database: Harmonizome dataset GO Biological Process Annotations 2015
Description: A process that results in the assembly, arrangement of constituent parts, or disassembly of an actin filament bundle. (Gene Ontology, GO_0061572)
Link: http://amigo.geneontology.org/amigo/term/GO:0061572
Set type: biological process

Genes (42):
- FSCN2 (fascin actin-bundling protein 2, retinal)
- ACTN1 (actinin alpha 1)
- ITGB5 (integrin subunit beta 5)
- USH1C (USH1 protein network component harmonin)
- CORO1B (coronin 1B)
- CUL3 (cullin 3)
- RHOD (ras homolog family member D)
- PTK2B (protein tyrosine kinase 2 beta)
- AIF1 (allograft inflammatory factor 1)
- DPYSL3 (dihydropyrimidinase like 3)
- NEDD9 (neural precursor cell expressed, developmentally down-regulated 9)
- TNFAIP1 (TNF alpha induced protein 1)
- ZYX (zyxin)
- ADD2 (adducin 2)
- FMN2 (formin 2)
- SHROOM2 (shroom family member 2)
- DMTN (dematin actin binding protein)
- SHROOM1 (shroom family member 1)
- PDCD10 (programmed cell death 10)
- ITGB1 (integrin subunit beta 1)
- SRF (serum response factor)
- ADD1 (adducin 1)
- ESPN (espin)
- MYO1B (myosin IB)
- FSCN1 (fascin actin-bundling protein 1)
- SRC (SRC proto-oncogene, non-receptor tyrosine kinase)
- PHACTR1 (phosphatase and actin regulator 1)
- EPS8 (EGFR pathway substrate 8, signaling adaptor)
- SPIRE2 (spire type actin nucleation factor 2)
- SPIRE1 (spire type actin nucleation factor 1)
- PAWR (pro-apoptotic WT1 regulator)
- GAS7 (growth arrest specific 7)
- SORBS1 (sorbin and SH3 domain containing 1)
- LIMA1 (LIM domain and actin binding 1)
- BAIAP2 (BAR/IMD domain containing adaptor protein 2)
- ABL2 (ABL proto-oncogene 2, non-receptor tyrosine kinase)
- ARRB1 (arrestin beta 1)
- KCTD13 (potassium channel tetramerization domain containing 13)
- EZR (ezrin)
- LCP1 (lymphocyte cytosolic protein 1)
- ACTN4 (actinin alpha 4)
- CDC42 (cell division cycle 42)
